Disease: Lymphoma, Follicular, Grade 3
Species: Homo sapiens
Database: DisGeNET, curated associations
UMLS: C1956131
Class: Neoplastic Process

Associated genes (15):
- BCL2 (BCL2 apoptosis regulator): score 0.32; CTD; 2 papers
- ATP6V1B2 (ATPase H+ transporting V1 subunit B2): score 0.30; CTD; 1 papers
- ATP6AP1 (ATPase H+ transporting accessory protein 1): score 0.30; CTD; 1 papers
- CREBBP (CREB binding lysine acetyltransferase): score 0.30; CTD; 1 papers
- EBF1 (EBF transcription factor 1): score 0.30; CTD; 1 papers
- EZH2 (enhancer of zeste 2 polycomb repressive complex 2 subunit): score 0.30; CTD; 1 papers
- KDSR (3-ketodihydrosphingosine reductase): score 0.30; CTD; 1 papers
- IFNA2 (interferon alpha 2): score 0.30; CTD; 1 papers
- MTHFR (methylenetetrahydrofolate reductase): score 0.30; CTD; 1 papers
- MTR (5-methyltetrahydrofolate-homocysteine methyltransferase): score 0.30; CTD; 1 papers
- MYD88 (MYD88 innate immune signal transduction adaptor): score 0.30; CTD; 1 papers
- TNFAIP3 (TNF alpha induced protein 3): score 0.30; CTD; 1 papers
- TYMS (thymidylate synthetase): score 0.30; CTD; 1 papers
- KMT2D (lysine methyltransferase 2D): score 0.30; CTD; 1 papers
- RRAGC (Ras related GTP binding C): score 0.30; CTD; 1 papers
